# PEG3 (paternally expressed 3)

Organism: Homo sapiens
Source: ChEA3 tissue library, muscle
Content: genes co-expressed with the factor in samples of this tissue

Co-expressed genes (300):
DCX, NRK, CAPN6, PEG10, DBX1, ARHGAP36, CHODL, IGSF1, PRND, COL6A6, C1QTNF2, NNAT, PRR32, MYL5, IL17B, ITM2A, KRT39, TACR3, PLP1, INS-IGF2, MYO16, ERBB3, AC240274.1, PLAGL1, ZIM2,
TCEAL7, CLCN5, TSPAN12, C1QTNF3, SLC15A2, EMILIN3, CNTNAP4, DCAF12L2, TPPP3, MYH3, VWA5A, CALCR, MYH8, KRT40, KIF24, OTOF, OGN, HIF3A, FGFR4, PROM1, PAFAH2, MAGEL2, LSM3P3, KLHL13, FNDC1,
LRTM1, ENPP6, GATM, SQSTM1P1, SAGE2P, ARK2C, FGFRL1, DRD5P1, TMEM26, TTYH2, DCAF12L1, WDR44, ARMCX4, CA10, CCN3, EDA, KCNE5, SEPTIN4, BRD3, IL20RA, ASPN, N4BP3, GCG, SHISA6, MRAP2,
KERA, SEMA6A, GPC4, FGF4, NCOA1, ATP1B4, STAC, IGDCC4, HBG2, TNMD, IL17RD, DIPK1C, TENM1, PAX7, CELA2B, PLCE1, CTDSP2, INKA2, SOHLH1, SOSTDC1, DCHS2, NBPF1, PROKR1, FTH1P22, CSRNP3,
PALM2AKAP2, SLF2, AGTR2, MPO, MAPK8IP1, BPIFB3, ANKRD50, SHANK1, HBG1, KCNMB2, APLNR, NTN5, MEOX2, PVALEF, MATN2, KREMEN1, CASD1, EFS, CIMIP2C, ITGA9, CD34, PCDH12, ADAM22, CETP, FHDC1,
MC5R, FAM171A2, GPX7, HS6ST2, BPIFB4, RP11-196G11.1, C1orf105, RP11-320N7.1, UGT3A1, FZD10, MAGEB1, PRDM12, EBF3, SCN7A, MEST, GFRA1, RTN4RL2, SCN3B, ZNF135, PRTN3, TCF12, SOX8, UCMA, COL20A1, BCHE,
IGLJ2, MADCAM1, TCAF1, KLHDC10, FAM81B, GNB3, UBTD2, CITED1, WSCD1, COL21A1, CCDC154, ZNF861P, RPSAP63, NDN, DMRTA2, TRBV20-1, VSTM4, PSEN2, CYP27B1, EIF3E, ADCYAP1R1, ZNF704, LMTK1, TRIM10, NET1,
PRDM11, HRH3, EFCAB14, NDST4, TRAJ49, MAGEC1, RIMKLB, SKP2, SPRY1, LTK, ATP9A, CNOT6L, HBM, CASQ2, ATP5PBP2, RP11-342M3.2, NHSL1, GAS7, NID1, NRXN1, B3GLCT, COL27A1, NEURL1B, GLCE, EIF3L,
RP4-668E10.2, AGTR1, DRGX, PUM2, MED12, VENTXP5, SP3P, SRGAP2, DPYSL5, NBPF11, GLI1, PKHD1, AUTS2, CACNG4, DEFA3, OLFML2A, SRGAP3, CAMK4, GALNT17, VPREB1, KBTBD11, PDS5B, ESYT3, NBPF20, MSL1,
RP11-692C24.3, CDKN1C, OCA2, TLX3, PLPPR1, SPP1, ANKRD65, RNF217, CHRND, ZNF521, TIMD4, FOXD4L1, AVPR1B, GPR37, DSCAM, KCTD12, SDK2, SLC7A10, NPAS3, LCN10, LRRC70, PARM1, ANGPTL1, TNN, SPATA31C2,
TIA1, CALCRL, LRRC10B, PRG3, LY6H, TCF4, GABRQ, LYVE1, OXER1, MROH3P, KCNF1, SLC29A4, ZNF300P1, C1orf94, SCAPER, MTCL2, SLC26A10P, ALAS2, PJA1, RP11-655G22.2, NOTCH1, LRIG1, PGBD5, TSPYL5, PLD4,
CCDC8, GRB2, MAGED2, METTL21C, EBF2, AGPAT5, HSPB2-C11orf52, AFAP1L2, CYS1, PIEZO2, NAB1, CCNG2, BOC, AFAP1L1, PECAM1, LRRC7, ARVCF, KATNBL1, DRD5P2, TCF7L2, DTX4, RPL7P1, ATF7, KIAA1614, GNAS
